# ap (apterous)

Organism: Drosophila melanogaster
Source: TFLink, small-scale evidence

Targets (2):
- FMRFa (FMRFamide): electrophoretic mobility shift assay [REDfly]; PMID 20965965, 9806924
- Ser (Serrate): DNase I footprinting,inferred by curator [ORegAnno,REDfly]; PMID 14701680, 20965965, 26578589
